# HELLP syndrome

Organism: Homo sapiens
Source: Alliance of Genome Resources disease annotations
Evidence codes: IAGP association of genotype and phenotype; IEA electronic annotation; IEP expression pattern

A severe pre-eclampsia characterized by hemolysis, elevated liver enzyme and low platelet count.

Associated genes (6):
- FAS (Fas cell surface death receptor): marker via orthology, IEA based on Fas (Rno) | implicated, IAGP PMID:30066360
- AHSP (alpha hemoglobin stabilizing protein): marker, IEP PMID:18347943
- ADAMTS13 (ADAM metallopeptidase with thrombospondin type 1 motif 13): marker, IEP PMID:12969811
- FASLG (Fas ligand): marker via orthology, IEA based on Faslg (Rno) | implicated, IAGP PMID:30066360
- ERBB2 (erb-b2 receptor tyrosine kinase 2): marker, IEP PMID:9158311
- CD40LG (CD40 ligand): marker, IEP PMID:23241952

Identifier: DOID:13133
Synonyms: hemolysis, elevated liver enzymes, lowered platelets
Parent terms: is a severe pre-eclampsia; is a syndrome
